Organism: Mus musculus
Source: miEAA, miRPathDB GO Biological process mature

microRNAs (4):
- mmu-miR-151-5p
- mmu-miR-1936
- mmu-miR-2861
- mmu-miR-697

microRNA set: ribose phosphate metabolic process
